microRNA set: regulation of store-operated calcium entry (GO:2001256)
Species: Mus musculus
Database: miEAA, GO Annotations indirect mature

microRNAs (61):
- mmu-miR-466k
- mmu-miR-30b-5p
- mmu-miR-295-3p
- mmu-miR-290a-5p
- mmu-miR-3110-5p
- mmu-miR-139-5p
- mmu-miR-466d-5p
- mmu-miR-1194
- mmu-miR-339-5p
- mmu-miR-380-5p
- mmu-miR-3089-5p
- mmu-miR-30a-5p
- mmu-miR-759
- mmu-miR-294-3p
- mmu-miR-384-5p
- mmu-miR-466i-5p
- mmu-miR-3071-5p
- mmu-miR-136-5p
- mmu-miR-361-5p
- mmu-miR-466l-3p
- mmu-miR-105
- mmu-miR-302b-3p
- mmu-miR-10b-5p
- mmu-miR-709
- mmu-miR-26a-5p
- mmu-miR-340-5p
- mmu-miR-876-5p
- mmu-miR-582-3p
- mmu-miR-495-3p
- mmu-miR-466q
- mmu-miR-5101
- mmu-miR-3074-2-3p
- mmu-miR-5135
- mmu-miR-706
- mmu-miR-1195
- mmu-miR-342-5p
- mmu-miR-1199-5p
- mmu-let-7b-5p
- mmu-miR-804
- mmu-miR-302a-3p
- mmu-miR-1912-3p
- mmu-miR-292a-5p
- mmu-miR-5125
- mmu-miR-1192
- mmu-miR-291a-3p
- mmu-miR-1897-5p
- mmu-miR-30e-5p
- mmu-miR-301b-3p
- mmu-miR-30d-5p
- mmu-miR-10a-5p
- mmu-miR-199a-3p
- mmu-miR-3087-3p
- mmu-miR-129-5p
- mmu-miR-298-5p
- mmu-miR-665-3p
- mmu-miR-30c-5p
- mmu-miR-3066-5p
- mmu-miR-151-5p
- mmu-miR-466l-5p
- mmu-miR-302d-3p
- mmu-miR-541-5p
